negative regulation of programmed necrotic cell death
Mus musculus, Gene Ontology annotations

Any process that decreases the frequency, rate or extent of programmed necrotic cell death.

Identifier: GO:0062099
Parent terms: is a negative regulation of programmed cell death; is a regulation of programmed necrotic cell death
Regulates: negatively regulates programmed necrotic cell death
Child terms with annotated genes: negative regulation of necroptotic process (18)
Aspect: biological process
Evidence codes: IEA electronic annotation; IMP mutant phenotype; ISO sequence orthology; ISS sequence or structural similarity

Genes annotated directly (3):
- Atg7 (autophagy related 7): involved in, ISO
- Nol3 (nucleolar protein 3 (apoptosis repressor with CARD domain)): involved in, IMP PMID:24440909
- Nupr1 (nuclear protein transcription regulator 1): involved in, ISS; IEA; ISO

Further genes annotated to more specific terms (18):
Adprs, Birc2, Birc3, Bok, Casp2, Casp8, Cav1, Cflar, Fadd, Fzd9, Map3k7, Mutyh, Peli1, Rbck1, Ripk1, Rnf31, Slc25a4, Ybx3
